Pathway: the extracellular signal-regulated Raf/Mek/Erk signaling pathway
Species: Mus musculus
Database: Rat Genome Database Pathway Ontology annotations
Description: The Raf/Mek/Erk signaling pathway - a Ras activated protein kinase cascade - regulates diverse processes such as cell growth, proliferation and differentiation, in response to cytokines, hormones, growth factors.
Identifier: PW:0000102
Parent terms: is a mitogen activated protein kinase signaling pathway
Child terms with annotated genes: altered extracellular signal-regulated Raf/Mek/Erk signaling pathway (4)
Evidence codes: ISO sequence orthology; TAS traceable author statement

Genes annotated directly (30):
- Rps6ka2 (ribosomal protein S6 kinase A2): ISO PMID:16421520
- Rps6ka1 (ribosomal protein S6 kinase A1): ISO PMID:16421520
- Kras (Kras proto-oncogene, GTPase): ISO PMID:12388314; ISO PMID:22177953
- Ptk2b (PTK2 protein tyrosine kinase 2 beta): ISO PMID:15096502
- Mapk3 (mitogen-activated protein kinase 3): ISO PMID:16955078; ISO PMID:17310240; ISO PMID:20080775
- Rps6ka6 (ribosomal protein S6 kinase A6): ISO PMID:16421520
- Raf1 (Raf1 proto-oncogene, serine/threonine kinase): ISO PMID:16508002; ISO PMID:17310240; ISO PMID:22177953
- Rps6ka5 (ribosomal protein S6 kinase A5): ISO PMID:16421520
- S1pr1 (sphingosine-1-phosphate receptor 1): ISO PMID:14711826
- Pebp1 (phosphatidylethanolamine binding protein 1): ISO PMID:17126425
- Prkcd (protein kinase C, delta): ISO PMID:12790799
- Ksr2 (kinase suppressor of ras 2): ISO PMID:22177953
- Rps6ka4 (ribosomal protein S6 kinase A4): ISO PMID:16421520
- Ksr1 (kinase suppressor of ras 1): TAS PMID:17726577; ISO PMID:22177953
- Map3k1 (mitogen-activated protein kinase kinase kinase 1): ISO PMID:9305638
- Map2k2 (mitogen-activated protein kinase kinase 2): ISO PMID:17310240
- Map2k1 (mitogen-activated protein kinase kinase 1): ISO PMID:17310240
- Tsc2 (TSC complex subunit 2): ISO PMID:15150271
- Nras (Nras proto-oncogene, GTPase): ISO PMID:22177953
- Dusp6 (dual specificity phosphatase 6): ISO PMID:17208316
- Braf (B-Raf proto-oncogene, serine/threonine kinase): ISO PMID:16508002; ISO PMID:17310240; ISO PMID:22177953
- Mknk2 (MAP kinase-interacting serine/threonine kinase 2): ISO PMID:16421520
- Mknk1 (MAP kinase-interacting serine/threonine kinase 1): ISO PMID:16421520; ISO PMID:16955078
- Gper1 (G protein-coupled estrogen receptor 1): ISO PMID:20445128
- Shc1 (src homology 2 domain-containing transforming protein C1): ISO PMID:16699171
- Smad1 (SMAD family member 1): ISO PMID:16427075
- Rps6ka3 (ribosomal protein S6 kinase A3): ISO PMID:16421520
- Hras (Hras proto-oncogene, GTPase): ISO PMID:22177953
- Araf (Araf proto-oncogene, serine/threonine kinase): ISO PMID:22177953
- Mapk1 (mitogen-activated protein kinase 1): ISO PMID:16955078; ISO PMID:17310240
